Cell type: Endothelial cells, Retina
Species: Macaca fascicularis
Database: singleCellBase
Papers: Molecular Classification and Comparative Taxonomics of Foveal and Peripheral Cells in Primate Retina
Tissue: Retina

Markers, PMID 30712875 (3):
CLDN5, COL4A1, IGFBP7
